GO term: negative regulation of actin filament binding
Species: Candida parapsilosis CDC317
Database: Gene Ontology annotations
Description: Any process that stops, prevents or reduces the frequency, rate or extent of actin filament binding.
Identifier: GO:1904530
Synonyms: down regulation of actin filament binding; down regulation of F-actin binding; down-regulation of actin filament binding; down-regulation of F-actin binding; downregulation of actin filament binding; downregulation of F-actin binding
Parent terms: is a negative regulation of protein binding
Aspect: biological process
Evidence codes: IEA electronic annotation

Genes annotated directly (2):
- SAC6 (fimbrin): acts upstream of or within, IEA
- TPM2 (tropomyosin): acts upstream of or within, IEA
